Gene list: Hepatitis C virus subtype 1b NS2 protein
Species: Homo sapiens
Database: Enrichr library Virus-Host PPI P-HIPSTer 2020
Set type: human proteins that interact, or are predicted to interact, with a virus or viral protein
Resource: http://phipster.org/

Genes (11):
ELAVL1 FN1 GRB2 STAT3 STAT1 SRC HSPA4 EP300 BAG3 VCAM1 ARHGEF4
